inviable after spore germination, multiple cell divisions, cell cycle arrest in mitotic interphase, elongated cells
Schizosaccharomyces pombe, PomBase single-locus phenotype annotations

A phenotype in which a spore germinates to produce a cell that enters the cell cycle and undergoes two or more rounds of cell division, but then becomes elongated and undergoes cell cycle arrest in interphase of the mitotic cell cycle, and eventually dies.

Identifier: FYPO:0003529
Synonyms: inviable after spore germination, multiple cell divisions, elongated aseptate cell; inviable after spore germination, multiple cell divisions, elongated cell arrested at interphase; inviable germinated spore, multiple cell divisions, cell cycle arrest in mitotic interphase, elongated cells; lethal after spore germination, multiple cell divisions, cell cycle arrest in mitotic interphase, elongated cells
Parent terms: is a inviable after spore germination, multiple cell divisions, elongated cell

Genes whose perturbation gives this phenotype (88):
- aco1 (aconitate hydratase): aco1delta (deletion, microscopy) PMID:23697806
- adf1 (cofilin): adf1delta (deletion, microscopy) PMID:23697806
- apc11 (anaphase-promoting complex ubiquitin -protein ligase E3 subunit Apc11): apc11delta (deletion, microscopy) PMID:23697806
- brf1 (transcription factor TFIIIB subunit Brf1): brf1delta (deletion, microscopy) PMID:23697806
- bur6 (negative cofactor 2 complex subunit Bur6): bur6delta (deletion, microscopy) PMID:23697806
- cbc1 (nuclear cap-binding complex large subunit): cbc1delta (deletion, microscopy) PMID:23697806
- cbc2 (nuclear cap-binding complex large subunit): cbc2delta (deletion, microscopy) PMID:23697806
- cdc1 (DNA-directed DNA polymerase delta subunit Cdc1): cdc1delta (deletion, microscopy) PMID:23697806
- cdc13 (G2/M B-type cyclin Cdc13): cdc13-117 (amino_acid_mutation, Not assayed or wild type, microscopy) PMID:3428262
- cdc2 (cyclin-dependent protein kinase Cdk1/Cdc2): cdc2-59 (amino_acid_mutation, Not assayed or wild type, microscopy) PMID:3428262
- cdc24 (DNA replication protein Cdc24): cdc24delta (deletion, microscopy) PMID:9649516
- clr6 (class 1 histone deacetylase Clr6): clr6delta (deletion, microscopy) PMID:23697806
- cul1 (cullin 1): cul1delta (deletion, microscopy) PMID:23697806
- cul4 (CLRC complex subunit, cullin 4): cul4delta (deletion, microscopy) PMID:23697806
- cwf15 (protein Cwf15): cwf15delta (deletion, microscopy) PMID:23697806
- cwf20 (protein Cwf20): cwf20delta (deletion, microscopy) PMID:23697806
- cwf7 (Prp19 complex subunit Cwf7): cwf7delta (deletion, microscopy) PMID:23697806
- dcp1 (mRNA-decapping complex regulatory subunit Dcp1): dcp1delta (deletion, microscopy) PMID:23697806
- dcp2 (mRNA-decapping complex catalytic subunit Dcp2): dcp2delta (deletion, microscopy) PMID:23697806
- dfp1 (Hsk1-Dfp1 kinase complex regulatory subunit Dfp1): dfp1delta (deletion, microscopy) PMID:23697806
- dip2 (U3 snoRNA associated protein Dip2): dip2delta (deletion, microscopy) PMID:23697806
- fyu1 (UTP-glucose-1-phosphate uridylyltransferase): fyu1delta (deletion, microscopy) PMID:23697806
- gar1 (H/ACA snoRNP pseudouridylase subunit Gar1): gar1delta (deletion, microscopy) PMID:23697806
- kms2 (protein Kms2): kms2delta (deletion, microscopy) PMID:23697806; kms2delta (deletion, microscopy) PMID:24963130
- lsm2 (U6 snRNP-associated core protein): lsm2delta (deletion, microscopy) PMID:23697806
- lsm3 (U6 snRNP-associated protein Lsm3): lsm3delta (deletion, microscopy) PMID:23697806
- mcm3 (MCM DNA helicase complex subunit Mcm3): mcm3delta (deletion, microscopy) PMID:23697806
- mcm5 (MCM DNA helicase complex subunit Mcm5): mcm5delta (deletion, microscopy) PMID:23697806
- mcm7 (DNA replication licensing factor Mcm7): mcm7delta (deletion, microscopy) PMID:23697806
- msl1 (U2 snRNP-associated protein Msl1): msl1delta (deletion, microscopy) PMID:23697806
- mug174 (coilin Mug174): mug174delta (deletion, microscopy) PMID:23697806
- ncb2 (transcription corepressor): ncb2delta (deletion, microscopy) PMID:23697806
- ned8 (ubiquitin-like protein modifier for cullin Ned8): ned8delta (deletion, microscopy) PMID:23697806
- nob1 (ribosome biogenesis protein Nob1): nob1delta (deletion, microscopy) PMID:23697806
- nop14 (U3 snoRNP protein Nop14): nop14delta (deletion, microscopy) PMID:23697806
- nop9 (RNA-binding protein Nop9): nop9delta (deletion, microscopy) PMID:23697806
- npl4 (ubiquitin ligase complex subunit Npl4): npl4delta (deletion, microscopy) PMID:23697806
- nse4 (non-structural maintenance of chromosome element 4): nse4delta (deletion, microscopy) PMID:23697806
- nuc2 (anaphase-promoting complex TPR lobe subcomplex subunit Apc3): nuc2delta (deletion, microscopy) PMID:23697806
- nup186 (nucleoporin Nup186): nup186delta (deletion, microscopy) PMID:23697806; nup186delta (deletion, microscopy) PMID:15116432
- nup44 (FG-nucleoporin Nup44): nup44delta (deletion, microscopy) PMID:23697806
- orc2 (origin recognition complex subunit Orc2): orc2delta (deletion, microscopy) PMID:23697806
- pac1 (double-strand-specific ribonuclease Pac1): pac1delta (deletion, microscopy) PMID:23697806
- pcm1 (mRNA 5'-cap (guanine-N7-)-methyltransferase Pcm1): pcm1delta (deletion, microscopy) PMID:23697806
- pdc101 (pyruvate decarboxylase): pdc101delta (deletion, microscopy) PMID:23697806
- pfh1 (DNA repair and recombination protein): pfh1delta (deletion, microscopy) PMID:23697806
- pop100 (Rnase P/MRP subunit): pop100delta (deletion, microscopy) PMID:23697806
- pot1 (shelterin complex subunit Pot1): pot1delta (deletion, microscopy) PMID:23697806
- prh1 (ATP-dependent RNA helicase Prh1): prh1delta (deletion, microscopy) PMID:23697806
- pro3 (delta-1-pyrroline-5-carboxylate reductase): pro3delta (deletion, microscopy) PMID:23697806
- prp18 (U5 snRNP-associated protein Prp18): prp18delta (deletion, microscopy) PMID:23697806
- prp24 (RNA-binding protein Prp24): prp24delta (deletion, microscopy) PMID:23697806
- prp38 (U4/U5/U6 small nuclear ribonucleoprotein complex subunit PRP38): prp38delta (deletion, microscopy) PMID:23697806
- prp43 (ATP-dependent RNA helicase Prp43): prp43delta (deletion, microscopy) PMID:23697806
- pst3 (SIN3 family co-repressor, Clr6 and Rpd3L histone deacetylase complex subunit Pst3): pst3delta (deletion, microscopy) PMID:23697806
- rbx1 (SCF ubiquitin ligase complex subunit Rbx1): rbx1delta (deletion, microscopy) PMID:23697806
- res1 (MBF transcription factor complex subunit Res1): res1delta (deletion, microscopy) PMID:23697806
- rfc1 (DNA replication factor C complex subunit Rfc1): rfc1delta (deletion, microscopy) PMID:23697806
- rmi1 (RecQ mediated genome instability protein Rmi1): rmi1delta (deletion, microscopy) PMID:23697806
- rmp1 (ribonuclease MRP complex subunit): rmp1delta (deletion, microscopy) PMID:23697806
- rpb11 (DNA-directed RNA polymerase II core subunit Rpb11): rpb11delta (deletion, microscopy) PMID:23697806
- rpl2302 (60S ribosomal protein L23): rpl2302delta (deletion, microscopy) PMID:23697806
- rpp21 (RNase MRP subunit): rpp21delta (deletion, microscopy) PMID:23697806
- rps1601 (40S ribosomal protein uS9): rps1601delta (deletion, microscopy) PMID:23697806
- rps21 (40S ribosomal protein S21): rps21delta (deletion, microscopy) PMID:23697806
- rrn10 (RNA polymerase I upstream activation factor complex subunit Rrn10): rrn10delta (deletion, microscopy) PMID:23697806
- rsc9 (RSC complex subunit Rsc9): rsc9delta (deletion, microscopy) PMID:23697806
- rxt3 (Clr6 and Rpd3L histone deacetylase complex LCCL domain subunit Rxt3): rxt3delta (deletion, microscopy) PMID:23697806
- sds3 (Clr6 and Rpd3L histone deacetylase complex subunit Sds3): sds3delta (deletion, microscopy) PMID:23697806
- sfc9 (transcription factor TFIIIC complex subunit Sfc9): sfc9delta (deletion, microscopy) PMID:23697806
- sgp1 (sphingosine-1-phosphate phosphatase): sgp1delta (deletion, microscopy) PMID:23697806
- shq1 (box H/ACA snoRNP assembly protein Shq1): shq1delta (deletion, microscopy) PMID:23697806
- slx8 (SUMO-targeted ubiquitin-protein ligase E3 Slx8): slx8delta (deletion, microscopy) PMID:23697806
- SPOM_SPAC3H5.11 (NAD/NADH kinase): SPAC3H5.11delta (deletion, microscopy) PMID:23697806
- srp2 (guard protein for 5'-capping of pre-mRNAs Srp2/Npl3): srp2delta (deletion, microscopy) PMID:23697806
- stn1 (telomere cap complex subunit Stn1): stn1delta (deletion, microscopy) PMID:23697806
- thi20 (phosphomethylpyrimidine kinase Thi20): thi20delta (deletion, microscopy) PMID:23697806
- tho2 (THO complex subunit Tho2): tho2delta (deletion, microscopy) PMID:23697806
- tif306 (translation initiation factor eIF3f): tif306delta (deletion, microscopy) PMID:23697806
- tif313 (translation initiation factor eIF3m): tif313delta (deletion, microscopy) PMID:23697806
- tmp1 (thymidylate kinase Tmp1): tmp1delta (deletion, microscopy) PMID:23697806
- tpz1 (telomere-protecting protein): tpz1delta (deletion, microscopy) PMID:23697806
- trs33 (TRAPP complex subunit Trs33): trs33delta (deletion, microscopy) PMID:23697806
- uba3 (NEDD8-activating enzyme uba3): uba3delta (deletion, microscopy) PMID:23697806
- uba5 (NEDD8-activating enzyme uba5): uba5delta (deletion, microscopy) PMID:23697806
- ubc12 (NEDD8-conjugating enzyme Ubc12): ubc12delta (deletion, microscopy) PMID:23697806
- usp103 (U1 snRNP-associated protein Usp103): usp103delta (deletion, microscopy) PMID:23697806
- wdr74 (ribosome biogenesis protein wdr74): wdr74delta (deletion, microscopy) PMID:23697806
